delayed onset of endocytosis during vegetative growth
Schizosaccharomyces pombe, PomBase single-locus phenotype annotations

A cellular process phenotype observed in the vegetative growth phase of the life cycle in which endocytosis begins later than normal. A phenotype may affect endocytosis of all cargoes, or of specific cargo such as a particular protein.

Identifier: FYPO:0000424
Synonyms: delayed endocytosis during vegetative growth; delayed onset of actin-mediated endocytosis during vegetative growth
Parent terms: is a abnormal endocytosis during vegetative growth

Genes whose perturbation gives this phenotype (1):
- sec3 (exocyst complex subunit Sec3): sec3-913 (amino_acid_mutation, Not assayed or wild type, microscopy) PMID:22891673
